# reovirus

Organism: Homo sapiens
Source: Harmonizome dataset GeneRIF Biological Term Annotations
Set type: biological term
Association: gene-biological term associations from literature-supported statements describing functions of genes
Measurement: association by literature curation

Genes (7):
IRF3, F11R, HSPA8, SRC, ITGB1, HIF1A, MX1
